# nuclear cyclin-dependent protein kinase holoenzyme complex

Organism: Mus musculus
Source: Gene Ontology annotations
Aspect: cellular component
Evidence codes: IDA direct assay; IEA electronic annotation; ISO sequence orthology; ISS sequence or structural similarity

Cyclin-dependent protein kinase (CDK) complex found in the nucleus.

Genes annotated directly (3):
- Bccip (BRCA2 and CDKN1A interacting protein): part of, ISO; IEA
- Cdk13 (cyclin dependent kinase 13): part of, IDA PMID:17261272
- Cdk12 (cyclin dependent kinase 12): part of, ISS; ISO

Further genes annotated to more specific terms (25):
Psmc5, Gtf2h3, Gtf2f2, Gtf2h1, Gtf2h2, Ccnh, Cdk7, Ercc2, Cdk19, Mnat1, Cdk9, Snw1, Med13, Brd4, Ccnt1, Ercc3, Ccnc, Cdk8, Ccnk, Gtf2h4, Tex24, Ccnt2, Gtf2h5, Rb1, Med12

Identifier: GO:0019908
Parent terms: is a cyclin-dependent protein kinase holoenzyme complex; is a nuclear protein-containing complex
Child terms with annotated genes: transcription factor TFIIH holo complex (12); cyclin/CDK positive transcription elongation factor complex (10); CKM complex (5)
